# HCC1143_BREAST

Organism: Homo sapiens
Source: Harmonizome dataset CCLE Cell Line Proteomics
Set type: cell line
Association: gene-cell line associations by differential expression of genes across cell lines
Measurement: protein expression by mass spectrometry

Breast Invasive Ductal Carcinoma cell line (Cancer Cell Line Encyclopedia)

Genes (345):
SREBF1 MSRB2 SYTL2 VEGFA USP25 GFOD2 PSME3IP1 PBDC1 F13A1 RIPOR1 MAP4 MCOLN1 EIPR1 OGFR COPS5 WASHC2C RANBP6 THTPA RBP7 PCMTD1 SS18L1 GLRX SNX25 FBXO22 STXBP5
PSME3 PEX5 KLHL36 UNC93B1 BIN2 AARSD1 ATP11B FZD2 DPF3 PDAP1 DEAF1 NAT10 GOLGA4 ANXA7 AJUBA SCN11A NUCLEOLIN C14orf119 TLE5 DEPDC1B CCL14 RCCD1 KDM5C LRP8 MAP2
SSB NAT14 GINS1 LRTM3 RPS9 OGFOD1 CLUH HNRNPH2 N4BP1 EIF5B EPB41L2 DBNL SELENBP1 GAPDH PYGO2 IRAK4 MTMR9 MSH6 CNOT2 PKM TMEM131L LRCH1 GPT2 ESPN TSEN34
USP19 SFXN1 SMARCC1 ARPP19 RETREG3 SHCBP1 DCAF5 NECAP1 MRI1 TSPAN14 CHEK1 HELZ CCDC6 TGOLN2 CDC27 STING1 TLCD4 AP3B1 COQ10A AP2B1 PIP4K2A IWS1 HP1BP3 CRCP HSBP1
MTERF1 RRBP1 CDH17 ADCY9 TFRC RBMY1B SMPD1 COPS7B LGALS1 DDX52 THADA MAGI1 CFAP418 SAMHD1 SACK1H RPA3 RABGEF1 IRGQ WDR53 ELOB EWSR1 HEMGN TRIM33 QDPR C19orf25
UBA3 RBBP7 ZFHX4 RINT1 NAA15 CNTLN RUVBL1 WEE1 GSPT1 USP32 FIG4 DYNLRB1 ATP9B DDX17 PRAF2 SFXN5 RAB3D WDR37 PANX1 CROT UACA NSUN2 RBM27 AFTPH HSPB1
RBM18 HOOK3 BTF3L4 KANK4 DMXL1 APLP2 WDR55 SLC3A2 MPDU1 HDAC6 HAUS6 TBK1 STEAP2 KRT73 MAPK14 S100PBP HIKESHI SLC9A7 POT1 WIZ PPP1R13L SLC25A16 GLA MAPRE3 MSL2
MCCC2 ITM2B SH3BP5 PLIN2 SHFL RASSF1 CLK2 GGA2 PREB LRP1 MRS2 CRTC2 HSD17B4 NUDT4 PTGR2 RAB3GAP2 TUT7 PTPRE MTHFD1 RCC1L R3HDM1 C1orf21 CRTC1 WDR41 WDR7
MRFAP1 TXLNG ZDHHC2 PIK3R1 PKP2 POLDIP3 SLC12A4 CLIC2 PAXX CADM4 TRMT61B PHAX SOX13 EVL EFNA5 NOSTRIN FAHD1 RPS6 HLA-C TPX2 PSAP METTL5 KIF3C SCARF2 GTF2IRD1
PHF8 PARK7 GART NDUFV3 ANLN MEAK7 COMMD7 XRCC4 NPRL2 ZNF609 HDHD3 AKAP11 TRMT10C PFDN6 LIFR RPL13A EDC4 CHP1 PITHD1 MAP3K20 SNRNP70 STIP1 EGLN1 SERPINA1 GUSB
GET1 TDG SMC2 CREG1 GLDC CAPN7 LYAR FAM3A CCT7 MDH1 CORO7 SPIN1 CBFB CDS1 ILF2 CIAO3 FLVCR1 STAU1 TSPAN9 BAD PGAM5 AKAP8L WWOX ALAS1 GDI1
PLXNA2 PSMB3 PICALM WDR33 TMED1 SART1 HMGCL ZFYVE26 YY1AP1 EDC3 SPATS2L SPRED2 NDFIP2 DENND4C UROD RAD51AP1 ACY1 WDR13 CXXC5 TSN BLOC1S1 MXRA5 TMEM267 KCTD3 BRAF
GID4 RAC1 LENG1 ASAP1 SMCR8 WDR45 NDUFS1 TMEM120A TULP3 PI4K2A CDC37 SNX17 SF3B3 PYCR3 LGALS9C HSPB8 TANK ZNG1A DHX9 OTUB1 NCK1 HPGD PLEK2 NOP58 AKAP13
NDOR1 GATA6 KAZN GTF2H2 FARP2 FTSJ1 FAAP100 RHBDD3 ASCC1 MRPS5 NFKBIE RUNX1 ANKS1A GTF2H3 TBC1D23 CNBP ASH2L BTBD1 PPP6R1 DHX36

Link: https://depmap.org/portal/cell_line/HCC1143_BREAST
